# Hydrocortisone

Organism: Homo sapiens
Source: Harmonizome dataset HMDB Metabolites of Enzymes
Set type: metabolite
Association: protein-metabolite associations by manual literature curation
Measurement: association by literature curation

Genes (15):
HSD3B1, ANXA1, HSD3B2, SLCO1A2, CYP3A4, CYP2C8, AKR1D1, CYP3A5, ABCG2, CYP11B1, CYP3A7, CYP11B2, ABCB1, CYP21A2, HSD11B1

Link: http://www.hmdb.ca/metabolites/HMDB14879
